Pneumothorax
Homo sapiens, DisGeNET, all sources

UMLS: C0032326
Class: Disease or Syndrome

Score 0.3 or more (1):
- FLCN (folliculin)

Score 0.1 to 0.3 (29):
ELN, SMAD3, TSC1, ABL1, ACTA2, ATP6V1E1, COL1A1, COL3A1, COL5A1, COL5A2, FBN1, FOXE3, HLA-DRB1, HRAS, LOX, MAT2A, MYH11, MYLK, PRKG1, TGFB2, TGFB3, TGFBR1, TGFBR2, TSC2, MFAP5,
SLC25A24, BTNL2, CLPB, CHST14

Score below 0.1, mostly text-mined (39):
BHD ALK BMP1 CD40LG ERBB2 ERBB3 ERBB4 FGA GABPA IL10 SMAD2 SMAD4 MMP1 MMP9 MSMB NFE2L2 POMC PRCP PSPN PSPH PRPH2 REG1A SLC12A3 STXBP3 TNF
TST SLIT2 TECR RIDA FASTK SMUG1 FEV PGPEP1 TESC CPAP IFIH1 EMB BPIFA2 SMIM20
